alcohol dehydrogenase (NADP+) activity
Aspergillus nidulans FGSC A4, Gene Ontology annotations

Catalysis of the reaction: an alcohol + NADP+ = an aldehyde or ketone + NADPH + H+.

Identifier: GO:0008106
Synonyms: alcohol:NADP dehydrogenase activity; aldehyde reductase (NADPH) activity; NADP-aldehyde reductase activity
Parent terms: is a alcohol dehydrogenase [NAD(P)+] activity
Child terms with annotated genes: aldose reductase (NADPH) activity (17); all-trans-retinol dehydrogenase (NADP+) activity (3); 3-methylbutanal reductase (NADPH) activity (4)
Aspect: molecular function
Evidence codes: IBA biological aspect of ancestor; IEA electronic annotation

Genes annotated directly (1):
- gcy1 (putative glycerol dehydrogenase Gcy1): enables, IEA

Genes annotated directly: enables, IBA (20):
- ANIA_03414 (putative aldo-keto reductase (YakC))
- ANIA_00377 (aldo/keto reductase family protein)
- ANIA_10514 (uncharacterized protein)
- ANIA_00675 (aldo/keto reductase family protein)
- ANIA_07339 (uncharacterized protein)
- ANIA_10815 (uncharacterized protein)
- ANIA_09179 (aldo/keto reductase family protein)
- ANIA_04726 (putative oxidoreductase)
- ANIA_08324 (uncharacterized protein)
- ANIA_10667 (uncharacterized protein)
- ANIA_08603 (uncharacterized protein)
- ANIA_09051 (uncharacterized protein)
- ANIA_08628 (NAD(P)-dependent alcohol dehydrogenase)
- pkfC
- ANIA_10217 (uncharacterized protein)
- ANIA_08733 (uncharacterized protein)
- ANIA_10494 (SDR family oxidoreductase)
- ANIA_03305 (short chain dehydrogenase/reductase family protein)
- ANIA_02813 (oxidoreductase, short-chain dehydrogenase/reductase family)
- ANIA_01783 (uncharacterized protein)

Genes annotated directly: enables, IBA; IEA (4):
- ANIA_02860 (NAD(P)-dependent alcohol dehydrogenase)
- ANIA_03030 (NAD(P)-dependent alcohol dehydrogenase)
- ANIA_05355 (NAD(P)-dependent alcohol dehydrogenase)
- ANIA_11177 (NAD(P)-dependent alcohol dehydrogenase)

Further genes annotated to more specific terms (19):
akr1, ANIA_01679, ANIA_01890, ANIA_02515, ANIA_02801, ANIA_03249, ANIA_04114, ANIA_04829, ANIA_05109, ANIA_05850, ANIA_05986, ANIA_07708, ANIA_07954, ANIA_08036, ANIA_08896, ANIA_10499, ANIA_11030, gldB, xyrA
